microRNA set: in utero embryonic development (GO:0001701)
Species: Homo sapiens
Database: miEAA, GO Annotations indirect mature

microRNAs (615):
hsa-miR-200b-3p, hsa-miR-6791-5p, hsa-miR-4667-5p, hsa-miR-6820-5p, hsa-miR-128-3p, hsa-miR-6862-3p, hsa-miR-6748-5p, hsa-miR-3153, hsa-miR-330-3p, hsa-miR-10b-5p, hsa-miR-548am-5p, hsa-miR-651-5p, hsa-miR-181a-5p, hsa-miR-9-3p, hsa-miR-5589-5p, hsa-miR-3156-5p, hsa-let-7a-3p, hsa-miR-29c-3p, hsa-miR-374a-5p, hsa-miR-6895-5p, hsa-miR-342-5p, hsa-miR-6893-5p, hsa-miR-1293, hsa-miR-4728-5p, hsa-miR-548a-5p,
hsa-miR-628-5p, hsa-miR-6770-3p, hsa-miR-106a-5p, hsa-miR-142-3p, hsa-miR-4266, hsa-miR-135a-5p, hsa-miR-10a-5p, hsa-let-7b-5p, hsa-miR-30b-3p, hsa-miR-107, hsa-miR-100-5p, hsa-miR-133a-3p, hsa-miR-3934-5p, hsa-miR-4295, hsa-miR-5582-5p, hsa-miR-4450, hsa-miR-519d-3p, hsa-miR-195-5p, hsa-miR-4722-5p, hsa-miR-6827-5p, hsa-miR-665, hsa-miR-3689c, hsa-miR-19b-1-5p, hsa-miR-4695-5p, hsa-miR-3681-3p,
hsa-miR-4719, hsa-miR-4429, hsa-miR-6807-5p, hsa-miR-1238-3p, hsa-miR-216a-3p, hsa-miR-1246, hsa-miR-376c-3p, hsa-miR-6511a-5p, hsa-miR-6881-3p, hsa-miR-6858-5p, hsa-miR-374b-3p, hsa-miR-5694, hsa-miR-4467, hsa-miR-3681-5p, hsa-miR-15b-5p, hsa-miR-6745, hsa-miR-320c, hsa-miR-548d-5p, hsa-miR-4292, hsa-miR-4279, hsa-miR-3200-3p, hsa-miR-1915-5p, hsa-miR-365b-5p, hsa-miR-106b-5p, hsa-miR-1-5p,
hsa-miR-3942-5p, hsa-miR-4782-3p, hsa-miR-548i, hsa-miR-532-3p, hsa-miR-3150b-3p, hsa-miR-7-1-3p, hsa-miR-548u, hsa-miR-6865-5p, hsa-miR-4287, hsa-miR-4789-5p, hsa-miR-1207-5p, hsa-miR-4483, hsa-miR-150-5p, hsa-miR-122b-5p, hsa-miR-6780a-5p, hsa-miR-5047, hsa-miR-204-5p, hsa-miR-412-3p, hsa-miR-526b-3p, hsa-miR-576-5p, hsa-miR-4683, hsa-miR-6795-3p, hsa-miR-6848-3p, hsa-miR-301b-3p, hsa-miR-6756-5p,
hsa-miR-7977, hsa-miR-6086, hsa-miR-6737-5p, hsa-miR-4799-5p, hsa-miR-362-3p, hsa-miR-655-3p, hsa-miR-3613-3p, hsa-miR-5692b, hsa-miR-877-5p, hsa-miR-4714-3p, hsa-miR-145-5p, hsa-miR-6742-3p, hsa-miR-3126-5p, hsa-miR-4704-3p, hsa-miR-4644, hsa-miR-670-3p, hsa-miR-3915, hsa-miR-451b, hsa-miR-6824-5p, hsa-miR-3620-3p, hsa-miR-203a-3p, hsa-miR-6779-5p, hsa-miR-1227-3p, hsa-miR-335-5p, hsa-miR-6808-5p,
hsa-miR-429, hsa-miR-6886-5p, hsa-miR-4428, hsa-miR-3927-3p, hsa-miR-6849-5p, hsa-miR-7113-5p, hsa-miR-3162-3p, hsa-miR-4713-5p, hsa-miR-939-3p, hsa-miR-125a-5p, hsa-miR-132-3p, hsa-miR-329-3p, hsa-miR-320d, hsa-miR-9500, hsa-miR-6793-5p, hsa-miR-8083, hsa-miR-6881-5p, hsa-miR-548ab, hsa-miR-4330, hsa-let-7f-2-3p, hsa-miR-98-5p, hsa-miR-6721-5p, hsa-miR-378a-5p, hsa-miR-302a-3p, hsa-miR-149-3p,
hsa-miR-7703, hsa-miR-4441, hsa-miR-513a-3p, hsa-miR-520e-3p, hsa-miR-4757-5p, hsa-miR-16-1-3p, hsa-miR-4325, hsa-miR-615-3p, hsa-miR-3941, hsa-miR-125b-5p, hsa-miR-140-5p, hsa-miR-5587-3p, hsa-miR-4779, hsa-miR-3714, hsa-miR-4524a-5p, hsa-miR-299-3p, hsa-miR-6760-3p, hsa-miR-6887-3p, hsa-miR-192-5p, hsa-miR-7154-5p, hsa-miR-6826-3p, hsa-miR-9-5p, hsa-miR-4735-5p, hsa-miR-567, hsa-miR-26a-5p,
hsa-miR-4643, hsa-miR-127-5p, hsa-miR-30e-5p, hsa-miR-1322, hsa-miR-1234-3p, hsa-miR-6812-5p, hsa-miR-369-3p, hsa-miR-3924, hsa-miR-6852-5p, hsa-miR-6866-3p, hsa-miR-6132, hsa-miR-765, hsa-miR-6749-3p, hsa-miR-4772-3p, hsa-miR-3173-3p, hsa-miR-4318, hsa-miR-3609, hsa-miR-6878-3p, hsa-miR-24-3p, hsa-miR-942-3p, hsa-miR-4300, hsa-miR-34a-5p, hsa-miR-4306, hsa-miR-363-5p, hsa-miR-3606-3p,
hsa-miR-153-5p, hsa-miR-1-3p, hsa-miR-3124-3p, hsa-miR-4688, hsa-miR-1185-1-3p, hsa-miR-6832-3p, hsa-miR-6769a-5p, hsa-miR-409-3p, hsa-miR-423-3p, hsa-miR-29b-3p, hsa-miR-5571-5p, hsa-miR-650, hsa-miR-144-3p, hsa-miR-4691-5p, hsa-miR-103a-3p, hsa-miR-548p, hsa-miR-4710, hsa-miR-3163, hsa-miR-3689d, hsa-miR-122-5p, hsa-miR-3928-3p, hsa-miR-4269, hsa-miR-548o-5p, hsa-miR-620, hsa-miR-30a-5p,
hsa-miR-520d-3p, hsa-miR-6516-5p, hsa-miR-8485, hsa-miR-374b-5p, hsa-miR-2116-3p, hsa-miR-4263, hsa-miR-29a-3p, hsa-miR-4284, hsa-miR-19a-3p, hsa-miR-7161-5p, hsa-miR-548as-5p, hsa-miR-92a-3p, hsa-let-7f-5p, hsa-miR-877-3p, hsa-miR-5011-5p, hsa-miR-2467-3p, hsa-miR-7854-3p, hsa-miR-17-5p, hsa-miR-4462, hsa-miR-6738-5p, hsa-miR-4445-5p, hsa-miR-335-3p, hsa-let-7a-5p, hsa-miR-411-5p, hsa-miR-4635,
hsa-miR-6888-3p, hsa-miR-5692c, hsa-miR-383-5p, hsa-miR-383-3p, hsa-miR-559, hsa-miR-4755-3p, hsa-miR-6831-5p, hsa-miR-8089, hsa-miR-3679-3p, hsa-miR-218-5p, hsa-miR-15a-5p, hsa-miR-6733-5p, hsa-miR-608, hsa-miR-8052, hsa-miR-124-3p, hsa-miR-4485-5p, hsa-miR-3667-3p, hsa-miR-1277-5p, hsa-miR-548b-5p, hsa-miR-302e, hsa-miR-34b-3p, hsa-miR-6832-5p, hsa-miR-6759-5p, hsa-miR-6890-3p, hsa-miR-548bb-5p,
hsa-miR-7113-3p, hsa-miR-5591-5p, hsa-miR-7150, hsa-miR-5192, hsa-miR-6891-5p, hsa-miR-363-3p, hsa-miR-4448, hsa-miR-503-5p, hsa-miR-4257, hsa-miR-4764-5p, hsa-miR-205-5p, hsa-miR-6789-5p, hsa-miR-2277-3p, hsa-miR-4497, hsa-miR-580-3p, hsa-miR-1910-3p, hsa-miR-548w, hsa-miR-155-5p, hsa-miR-205-3p, hsa-miR-32-5p, hsa-miR-433-3p, hsa-miR-548y, hsa-miR-889-5p, hsa-miR-6851-5p, hsa-miR-6821-3p,
hsa-miR-4789-3p, hsa-miR-5196-5p, hsa-miR-4685-5p, hsa-miR-548ar-5p, hsa-miR-3157-5p, hsa-miR-548ae-5p, hsa-miR-6871-5p, hsa-miR-488-3p, hsa-miR-6883-5p, hsa-miR-4775, hsa-miR-6783-3p, hsa-let-7d-5p, hsa-miR-424-5p, hsa-miR-484, hsa-miR-4646-5p, hsa-miR-4728-3p, hsa-miR-1185-2-3p, hsa-miR-483-5p, hsa-miR-4698, hsa-miR-5003-3p, hsa-miR-302d-3p, hsa-miR-3689b-3p, hsa-miR-3689a-3p, hsa-miR-544a, hsa-miR-8075,
hsa-miR-98-3p, hsa-miR-3192-5p, hsa-miR-3914, hsa-miR-660-3p, hsa-miR-6078, hsa-miR-519b-3p, hsa-miR-2355-5p, hsa-miR-764, hsa-miR-6727-3p, hsa-miR-16-5p, hsa-miR-4463, hsa-miR-6778-3p, hsa-miR-301a-3p, hsa-miR-940, hsa-miR-1307-3p, hsa-miR-130a-3p, hsa-miR-6763-3p, hsa-miR-4521, hsa-miR-520c-3p, hsa-miR-211-5p, hsa-miR-4736, hsa-miR-450a-1-3p, hsa-miR-5680, hsa-miR-520h, hsa-let-7b-3p,
hsa-miR-147a, hsa-miR-181c-5p, hsa-miR-466, hsa-miR-548au-5p, hsa-miR-4433b-3p, hsa-miR-130b-3p, hsa-miR-296-5p, hsa-miR-4524b-5p, hsa-miR-21-5p, hsa-miR-23a-5p, hsa-miR-6807-3p, hsa-miR-548ak, hsa-miR-640, hsa-miR-3161, hsa-miR-27b-3p, hsa-miR-381-3p, hsa-miR-7106-5p, hsa-miR-548ad-5p, hsa-miR-6790-3p, hsa-miR-892a, hsa-miR-1827, hsa-miR-212-5p, hsa-miR-4645-5p, hsa-miR-6769b-5p, hsa-miR-126-3p,
hsa-miR-101-3p, hsa-miR-6819-5p, hsa-miR-4640-5p, hsa-miR-1273h-5p, hsa-miR-4711-3p, hsa-miR-4673, hsa-miR-6780a-3p, hsa-miR-4664-5p, hsa-miR-6870-3p, hsa-miR-646, hsa-miR-603, hsa-miR-3942-3p, hsa-miR-6847-5p, hsa-miR-19b-3p, hsa-miR-548g-5p, hsa-miR-6815-5p, hsa-miR-5693, hsa-miR-126-5p, hsa-miR-1909-3p, hsa-miR-217-5p, hsa-miR-1252-3p, hsa-miR-4707-5p, hsa-miR-6499-3p, hsa-miR-199a-3p, hsa-miR-3199,
hsa-miR-302c-3p, hsa-miR-548f-5p, hsa-let-7f-1-3p, hsa-miR-6813-5p, hsa-miR-1914-3p, hsa-miR-1343-3p, hsa-miR-4784, hsa-miR-4436b-5p, hsa-miR-204-3p, hsa-miR-4685-3p, hsa-miR-185-5p, hsa-miR-221-3p, hsa-miR-20a-3p, hsa-miR-4660, hsa-miR-548h-5p, hsa-miR-4666a-3p, hsa-miR-188-5p, hsa-let-7e-5p, hsa-miR-4632-3p, hsa-miR-5194, hsa-miR-6090, hsa-miR-6730-3p, hsa-miR-5193, hsa-miR-27a-3p, hsa-miR-508-3p,
hsa-miR-5683, hsa-miR-92b-3p, hsa-miR-4726-5p, hsa-miR-6766-3p, hsa-miR-504-5p, hsa-miR-548ay-5p, hsa-miR-568, hsa-miR-202-5p, hsa-miR-4668-5p, hsa-miR-5197-5p, hsa-miR-520g-3p, hsa-miR-1468-3p, hsa-miR-4278, hsa-miR-302b-3p, hsa-miR-4694-3p, hsa-miR-4740-3p, hsa-miR-138-2-3p, hsa-miR-7111-3p, hsa-miR-6726-5p, hsa-miR-7155-5p, hsa-miR-936, hsa-miR-6743-5p, hsa-miR-486-3p, hsa-miR-629-3p, hsa-miR-7107-5p,
hsa-miR-377-3p, hsa-miR-135b-5p, hsa-miR-495-3p, hsa-miR-6785-5p, hsa-miR-3189-3p, hsa-miR-6085, hsa-miR-520b-3p, hsa-miR-552-5p, hsa-miR-491-3p, hsa-miR-1976, hsa-miR-1283, hsa-miR-410-3p, hsa-miR-3178, hsa-miR-548aj-5p, hsa-miR-508-5p, hsa-miR-4722-3p, hsa-miR-206, hsa-miR-6777-3p, hsa-miR-101-5p, hsa-miR-4270, hsa-miR-4689, hsa-miR-576-3p, hsa-miR-4703-5p, hsa-miR-6840-3p, hsa-miR-3529-5p,
hsa-miR-718, hsa-miR-490-3p, hsa-miR-30b-5p, hsa-miR-598-5p, hsa-miR-297, hsa-miR-4695-3p, hsa-miR-520a-3p, hsa-miR-590-3p, hsa-miR-8065, hsa-miR-663b, hsa-miR-6843-3p, hsa-miR-6875-5p, hsa-miR-513c-3p, hsa-miR-6784-3p, hsa-miR-5682, hsa-miR-6077, hsa-miR-548c-5p, hsa-miR-93-5p, hsa-miR-6836-5p, hsa-miR-519c-3p, hsa-miR-451a, hsa-miR-455-3p, hsa-miR-186-5p, hsa-miR-497-5p, hsa-miR-4715-3p,
hsa-miR-7-2-3p, hsa-miR-106b-3p, hsa-miR-361-5p, hsa-miR-4787-5p, hsa-miR-8087, hsa-miR-519a-3p, hsa-miR-320b, hsa-miR-26b-5p, hsa-miR-5186, hsa-miR-95-5p, hsa-miR-548aw, hsa-miR-3666, hsa-miR-5189-3p, hsa-miR-670-5p, hsa-miR-4482-3p, hsa-miR-6715b-5p, hsa-miR-1304-3p, hsa-miR-4700-5p, hsa-miR-6083, hsa-miR-6739-5p, hsa-miR-759, hsa-miR-300, hsa-miR-141-5p, hsa-miR-4480, hsa-miR-6872-3p,
hsa-miR-4731-5p, hsa-miR-6722-3p, hsa-miR-4751, hsa-miR-365a-5p, hsa-miR-500a-5p, hsa-miR-3612, hsa-miR-6744-3p, hsa-miR-215-5p, hsa-miR-653-5p, hsa-miR-888-3p, hsa-miR-3662, hsa-miR-6134, hsa-miR-1301-3p, hsa-miR-501-5p, hsa-miR-6837-5p, hsa-miR-873-5p, hsa-miR-6879-5p, hsa-miR-23b-5p, hsa-miR-454-3p, hsa-miR-372-3p, hsa-miR-219b-3p, hsa-miR-6747-3p, hsa-miR-6838-5p, hsa-miR-1303, hsa-miR-1228-3p,
hsa-miR-548j-5p, hsa-miR-302f, hsa-miR-25-3p, hsa-miR-6873-5p, hsa-miR-324-5p, hsa-miR-548ap-5p, hsa-miR-548ah-5p, hsa-miR-3646, hsa-miR-4638-5p, hsa-miR-6754-5p, hsa-miR-6747-5p, hsa-miR-8063, hsa-miR-3622a-3p, hsa-miR-5692a, hsa-let-7c-5p, hsa-miR-6792-3p, hsa-miR-29a-5p, hsa-miR-448, hsa-miR-1270, hsa-miR-379-5p, hsa-miR-367-3p, hsa-miR-6871-3p, hsa-miR-20b-5p, hsa-miR-8084, hsa-miR-4693-5p,
hsa-miR-199a-5p, hsa-miR-6741-3p, hsa-miR-590-5p, hsa-miR-219a-5p, hsa-miR-8064, hsa-miR-548x-5p, hsa-miR-4662a-5p, hsa-miR-5688, hsa-miR-3691-5p, hsa-miR-6802-3p, hsa-miR-134-5p, hsa-miR-190a-3p, hsa-miR-505-3p, hsa-miR-200c-3p, hsa-miR-5583-3p, hsa-miR-1224-3p, hsa-miR-4763-3p, hsa-miR-320a-3p, hsa-miR-615-5p, hsa-miR-449a, hsa-miR-378a-3p, hsa-miR-3692-5p, hsa-miR-6857-5p, hsa-miR-548aq-5p, hsa-miR-373-3p,
hsa-miR-5187-5p, hsa-miR-339-3p, hsa-miR-4768-3p, hsa-miR-377-5p, hsa-miR-6799-5p, hsa-miR-4747-5p, hsa-let-7g-5p, hsa-miR-20a-5p, hsa-miR-4486, hsa-miR-125a-3p, hsa-miR-6867-3p, hsa-miR-4651, hsa-miR-920, hsa-miR-1972, hsa-miR-6766-5p
